Organism: Homo sapiens
Source: Gene Ontology annotations
Aspect: biological process
Evidence codes: IEA electronic annotation; ISS sequence or structural similarity

Genes annotated directly (2):
- BGLAP (bone gamma-carboxyglutamate protein): involved in, ISS
- GGCX (gamma-glutamyl carboxylase): involved in, IEA

GO term: negative regulation of bone development
Any process that stops, prevents or reduces the frequency, rate or extent of bone development.
Identifier: GO:1903011
Synonyms: down regulation of bone development; down-regulation of bone development; downregulation of bone development
Parent terms: is a negative regulation of developmental process; is a negative regulation of multicellular organismal process; is a regulation of bone development
Regulates: negatively regulates bone development
